HEBP2 (Homo sapiens): relations recorded in MSigDB transcription factor motif sets

HEBP2 has its expression controlled by EBF2; FOXF2; FOXO1; FOXO4; GTF3A; MYC; NKX2-1; PAX4; PTF1A; TFCP2; ZIC3; ZNF423.